GO term: Ras protein signal transduction
Species: Candida tropicalis MYA-3404
Database: Gene Ontology annotations
Description: An intracellular signaling cassette in which a small monomeric GTPase of the Ras subfamily relays a signal.
Identifier: GO:0007265
Synonyms: Ras mediated signal transduction
Parent terms: is a small GTPase-mediated signal transduction
Aspect: biological process
Evidence codes: IEA electronic annotation

Genes annotated directly: acts upstream of or within, IEA (5):
RAS2, RAS1, IRA2, CSC25, CYR1
